549 min post first-cleavage Ce
Caenorhabditis elegans, WormBase development annotations

The time period encompassing the 549th minute post first cleavage at 20 Centigrade with respect to Sulston's lineage tree.

Identifier: WBls:0000660
Parent terms: is a occurrent; is a C. elegans life stage occurring during 3-fold embryo; part of 3-fold embryo Ce

Genes expressed at this stage: WBPaper00040986 (56):
- alr-1 (Homeobox ARX homolog alr-1)
- ama-1 (DNA-directed RNA polymerase II subunit RPB1)
- attf-4 (AT hook-containing protein attf-4)
- C25D7.10 (TPT domain-containing protein)
- C50F7.5 (Basic proline-rich protein)
- cdc-5L (Cell division cycle 5-like protein)
- ceh-16 (Homeobox protein engrailed-like ceh-16)
- ceh-21 (Homeobox protein ceh-21)
- ceh-41 (Homeobox domain-containing protein)
- ceh-43 (Homeobox domain-containing protein;Homeobox protein ceh-43)
- ceh-6 (Homeobox protein ceh-6)
- cep-1 (Transcription factor cep-1)
- cnd-1 (Neurogenic differentiation factor 1)
- dhhc-10 (Palmitoyltransferase)
- die-1 (C2H2-type domain-containing protein)
- dsl-1 (Delta-like protein dsl-1)
- egl-27 (Egg-laying defective protein 27;GATA-type domain-containing protein)
- egl-5 (Homeobox protein egl-5)
- elt-1 (GATA-type domain-containing protein;Transcription factor elt-1)
- elt-6 (Transcription factor elt-6)
- eor-1 (C2H2-type domain-containing protein;Zinc finger protein)
- F21D5.9 (C2H2-type domain-containing protein)
- fkh-4 (Forkhead box protein fkh-4)
- gadr-1 (pseudo)
- ges-1 (Gut esterase 1)
- glp-1 (glp-1/Notch intracellular domain)
- lin-26 (Transcription factor lin-26)
- lin-39 (Homeobox protein lin-39)
- lsy-27 (Zinc finger protein lsy-27)
- mab-5 (Homeobox protein mab-5)
- madf-10 (MADF domain-containing protein)
- mnm-2 (Zinc finger protein mnm-2)
- moe-3 (CCCH-type zinc finger protein moe-3)
- myrf-2 (Myelin regulatory factor homolog 2, N-terminal)
- nfyb-1 (Nuclear transcription factor Y subunit nfyb-1)
- nhr-171 (Nuclear receptor domain-containing protein)
- nhr-23 (Nuclear hormone receptor family member nhr-23)
- nhr-25 (Nuclear hormone receptor family member nhr-25)
- nhr-49 (NR LBD domain-containing protein;Nuclear hormone receptor family member nhr-49)
- nhr-68 (NR LBD domain-containing protein;Nuclear hormone receptor family member nhr-68)
- nhr-69 (Nuclear hormone receptor family member nhr-69)
- pal-1 (Homeobox protein pal-1)
- pgp-3 (Multidrug resistance protein pgp-3)
- pha-4 (Defective pharyngeal development protein 4)
- R144.3 (C2H2-type domain-containing protein)
- rad-54.L2 (Helicase ARIP4;Helicase ATP-binding domain-containing protein)
- rbm-26 (C3H1-type domain-containing protein;RRM domain-containing protein)
- saeg-2 (Suppressor of activated egl-4 protein 2)
- sdz-28 (BTB domain-containing protein)
- sup-37 (C2H2-type domain-containing protein)
- swsn-7 (ARID domain-containing protein;SWI/SNF chromatin remodeling complex subunit swsn-7)
- tbx-8 (T-box transcription factor tbx-8)
- tps-2 (Alpha,alpha-trehalose-phosphate synthase;Trehalose-6-phosphate phosphatase C-terminal domain-containing protein)
- ttx-3 (LIM/homeobox protein ttx-3)
- unc-130 (Forkhead box protein unc-130)
- zip-8 (bZIP transcription factor 8)
